# amplifications

Organism: Homo sapiens
Source: Harmonizome dataset GeneRIF Biological Term Annotations
Set type: biological term
Association: gene-biological term associations from literature-supported statements describing functions of genes
Measurement: association by literature curation

Genes (46):
- ACHE (acetylcholinesterase (Yt blood group))
- AKT1 (AKT serine/threonine kinase 1)
- AKT2 (AKT serine/threonine kinase 2)
- AKT3 (AKT serine/threonine kinase 3)
- ALK (ALK receptor tyrosine kinase)
- AURKA (aurora kinase A)
- BCHE (butyrylcholinesterase)
- CCND1 (cyclin D1)
- DDX56 (DEAD-box helicase 56)
- EGFR (epidermal growth factor receptor)
- EML4 (EMAP like 4)
- ERBB2 (erb-b2 receptor tyrosine kinase 2)
- FGF19 (fibroblast growth factor 19)
- FGFR1 (fibroblast growth factor receptor 1)
- FGFR3 (fibroblast growth factor receptor 3)
- FOXA1 (forkhead box A1)
- ID4 (inhibitor of DNA binding 4)
- IRX2 (iroquois homeobox 2)
- KDR (kinase insert domain receptor)
- KIT (KIT proto-oncogene, receptor tyrosine kinase)
- LGI1 (leucine rich glioma inactivated 1)
- LNX1 (ligand of numb-protein X 1)
- MALT1 (MALT1 paracaspase)
- MDM2 (MDM2 proto-oncogene)
- MET (MET proto-oncogene, receptor tyrosine kinase)
- MIR17 (microRNA 17)
- MYBL2 (MYB proto-oncogene like 2)
- MYC (MYC proto-oncogene, bHLH transcription factor)
- MYCN (MYCN proto-oncogene, bHLH transcription factor)
- NKD2 (NKD inhibitor of Wnt signaling pathway 2)
- NKX2-1 (NK2 homeobox 1)
- NUMBL (NUMB like endocytic adaptor protein)
- PDGFRA (platelet derived growth factor receptor alpha)
- PIK3CA (phosphatidylinositol-4,5-bisphosphate 3-kinase catalytic subunit alpha)
- PLAUR (plasminogen activator, urokinase receptor)
- RAB23 (RAB23, member RAS oncogene family)
- RIT1 (Ras like without CAAX 1)
- ROS1 (ROS proto-oncogene 1, receptor tyrosine kinase)
- RPS14 (ribosomal protein S14)
- SDC4 (syndecan 4)
- SMAD4 (SMAD family member 4)
- SOX2 (SRY-box transcription factor 2)
- TOP2A (DNA topoisomerase II alpha)
- TP53 (tumor protein p53)
- TRIO (trio Rho guanine nucleotide exchange factor)
- YWHAB (tyrosine 3-monooxygenase/tryptophan 5-monooxygenase activation protein beta)
